# miR-7-5p (seed GGAAGAC)

Organism: Homo sapiens
Source: TargetScanHuman 8.0
Method: default predictions from seed matches in 3' UTRs; a lower score predicts stronger repression

Members: hsa-miR-7-5p UGGAAGACUAGUGAUUUUGUUGU

Cumulative weighted context++ score -0.4 or lower (72):
- ATG4A (autophagy related 4A cysteine peptidase)
- PAN2 (poly(A) specific ribonuclease subunit PAN2)
- VPS26A (VPS26 retromer complex component A)
- PFN2 (profilin 2)
- COXFA4 (cytochrome c oxidase associated subunit FA4)
- KLF4 (KLF transcription factor 4)
- HERPUD2 (HERPUD family member 2)
- MAFG (MAF bZIP transcription factor G)
- HMG20A (high mobility group 20A)
- NOTCH3 (notch receptor 3)
- ACTC1 (actin alpha cardiac muscle 1)
- C5orf22 (chromosome 5 open reading frame 22)
- CNOT8 (CCR4-NOT transcription complex subunit 8)
- LEMD3 (LEM domain containing 3)
- UBXN2B (UBX domain protein 2B)
- TFRC (transferrin receptor)
- NXT2 (nuclear transport factor 2 like export factor 2)
- LUC7L2 (LUC7 like 2, pre-mRNA splicing factor)
- EIF4EBP2 (eukaryotic translation initiation factor 4E binding protein 2)
- ARID4A (AT-rich interaction domain 4A)
- PPIF (peptidylprolyl isomerase F)
- PIGH (phosphatidylinositol glycan anchor biosynthesis class H)
- EIF4E (eukaryotic translation initiation factor 4E)
- RAB5IF (RAB5 interacting factor)
- CAMK2D (calcium/calmodulin dependent protein kinase II delta)
- IRS2 (insulin receptor substrate 2)
- RYK (receptor like tyrosine kinase)
- RSBN1 (round spermatid basic protein 1)
- CACNG7 (calcium voltage-gated channel auxiliary subunit gamma 7)
- NREP (neuronal regeneration related protein)
- C1orf226 (chromosome 1 open reading frame 226)
- CALN1 (calneuron 1)
- TRMT13 (tRNA methyltransferase 13)
- FMC1-LUC7L2 (FMC1-LUC7L2 readthrough)
- CNN3 (calponin 3)
- IARS1 (isoleucyl-tRNA synthetase 1)
- SUSD6 (sushi domain containing 6)
- GRP (gastrin releasing peptide)
- RNF141 (ring finger protein 141)
- LRRC8B (leucine rich repeat containing 8 VRAC subunit B)
- CNPPD1 (cyclin Pas1/PHO80 domain containing 1)
- BLOC1S4 (biogenesis of lysosomal organelles complex 1 subunit 4)
- CHAMP1 (chromosome alignment maintaining phosphoprotein 1)
- PRMT2 (protein arginine methyltransferase 2)
- KMT5A (lysine methyltransferase 5A)
- MEGF9 (multiple EGF like domains 9)
- LIMD1 (LIM domain containing 1)
- FAM131B (family with sequence similarity 131 member B)
- RAB11FIP4 (RAB11 family interacting protein 4)
- SLC25A15 (solute carrier family 25 member 15)
- SP1 (Sp1 transcription factor)
- TGIF2-RAB5IF (TGIF2-RAB5IF readthrough)
- IDS (iduronate 2-sulfatase)
- OST4 (oligosaccharyltransferase complex subunit 4, non-catalytic)
- POLE4 (DNA polymerase epsilon 4, accessory subunit)
- IDE (insulin degrading enzyme)
- KSR1 (kinase suppressor of ras 1)
- PAX6 (paired box 6)
- CKAP4 (cytoskeleton associated protein 4)
- PLP2 (proteolipid protein 2)
- RGS7BP (regulator of G protein signaling 7 binding protein)
- GAL3ST3 (galactose-3-O-sulfotransferase 3)
- SNCA (synuclein alpha)
- VDAC1 (voltage dependent anion channel 1)
- SMARCD1 (SWI/SNF related BAF chromatin remodeling complex subunit D1)
- FNDC4 (fibronectin type III domain containing 4)
- LRRC59 (leucine rich repeat containing 59)
- RAF1 (Raf-1 proto-oncogene, serine/threonine kinase)
- CACNB4 (calcium voltage-gated channel auxiliary subunit beta 4)
- FBXL14 (F-box and leucine rich repeat protein 14)
- GJC1 (gap junction protein gamma 1)
- LPP (LIM domain containing preferred translocation partner in lipoma)

Score from -0.4 to -0.2 (186):
ACRV1, ADAM11, ADRA2B, AGO1, AMBRA1, ANKFY1, ANKRD12, ARHGAP19-SLIT1, ARL6IP1, ATP2B2, BICRA, C1orf21, CADM3, CALU, CAPZA1, CCDC43, CCL16, CCNT2, CCSER2, CCT4, CDKL1, CERT1, CFAP263, CGGBP1, CHSY3,
CLASP2, COL1A2, COL2A1, CRY2, CSMD3, CTDSPL, CTDSPL2, CTSB, CUL5, CYTH3, DACH1, DDIT4, DIRAS1, DPYSL2, EED, EEF1AKMT3, EGFR, ELOVL7, ESRRG, EXOSC2, FAM53C, FBXL7, FBXO28, FLRT2, FRMD4B,
FXN, GABRA1, GABRP, GALNT3, GGT7, GLI3, GLRA4, GOLGB1, GPR61, GREM1, GRIK1-AS2, HCN1, HPCAL4, HS3ST5, IFT56, IGLON5, IGSF8, IKBKE, IMP4, IPO7, IRS1, ITPKC, KBTBD2, KCNJ2, KCNJ6,
KCTD7, KDM2A, KDM3B, KIF16B, LIF, LNX2, LRRC1, LRRC36, LRTM2, MAP3K9, MAP4, MAPK4, MIER2, MIS12, MKNK1, MOB1B, NDFIP2, NECAB1, NFATC2, NFIA, NIPAL3, NOVA2, NR1H2, NUDT8, OSBPL5,
OXR1, PAK2, PATL1, PBX3, PCGF5, PDE4A, PDE4B, PDE4D, PDXDC1, PHACTR4, PHF21A, PIM1, PKP2, PLCB1, POGK, PPFIA3, PPP4R1, PRKCB, PSEN1, PSME3, PTAR1, RB1, RBFOX3, RBMS1, RBMS3,
RCC2, RELB, RNF144A, RNF20, RNF207, RP11-144F15.1, RP6-24A23.6, RPS6KB1, SATB1, SCRT1, SEMA4C, SERP1, SERTAD3, SHANK2, SHOC1, SKP1, SLC16A7, SLC35A5, SLC38A4, SLC44A2, SLC4A4, SLC5A3, SLC6A9, SLIT1, SMYD5,
SRGAP2, SRRM3, SS18L2, STIMATE, STOX2, STRN3, STX5, SYNJ2BP, TAB2, TADA2B, TCF12, TLNRD1, TMED9, TMEM120B, TMEM178B, TRIM33, U2SURP, UBE2D3, UBLCP1, UBQLN4, UHMK1, VMA21, WAPL, WASF3, WDR47,
WDR82, WIPF2, WNT2B, XPO7, ZBTB22, ZC3H4, ZFHX3, ZNF212, ZNF395, ZNF609, ZNF75A

Score weaker than -0.2, or not scored (308):
A1CF, ABCC1, ABI2, ADCY9, ADD2, ADGRA2, ADGRL2, AFMID, AGPS, AKT3, ALG9, AMD1, ANKRD28, ARF4, ARID2, ARIH1, ARRB1, ASB14, ASXL1, ATG7, ATRN, ATXN1, ATXN7, AVPI1, BACE1,
BASP1, BCL2L1, BCR, BEND3, BMPR2, BMS1, BRCA1, BRWD1, BTN2A1, BTN2A2, BZW1, C6orf62, CA7, CADM1, CAND1, CCDC186, CCDC80, CCNP, CDC73, CDH20, CDR1as, CHD3, CLCN6, CLIP3, CNOT7,
COQ10A, CPEB2, CRLS1, CTDSP2, DGKD, DLGAP2, DNAJC5, DNMT3A, DPP8, ECSIT, EGR3, EHD1, EIF2B2, ELFN2, EPHA3, ERBB4, EXTL3, FAM120A, FAM168A, FAM168B, FBXW2, FGFR4, FOXN3, FSAF1, FXR1,
G3BP2, GABBR1, GATA6, GATAD2B, GGA2, GINS3, GLG1, GMEB1, GOSR1, GPBP1, GRIN2A, GRIN2B, GSE1, GSPT1, HAP1, HBP1, HDLBP, HECTD3, HECW2, HHIP, HIP1, HNRNPUL2, HYCC2, IGF1R, INSIG2,
IPO11, ITCH, ITGA9, ITGB8, JADE1, KCNA6, KCNB1, KDM6B, KDM7A, KIF13A, KLF12, KLHL14, KLHL18, KLHL28, KMT2A, KMT2D, KPNA1, KPNA6, LENG1, LRP10, LRRC40, LSM12, LTN1, MAP1B, MAPK10,
MAPKAP1, MARF1, MAU2, MBD2, MED12L, MED13L, MEMO1, MFRP, MIOS, MPZL3, MRGBP, NCOR1, NDST1, NDUFA3, NFAT5, NFATC2IP, NFIB, NFIC, NKD1, NLGN2, NOL7, NR2C1, NR4A3, NT5DC1, NUCKS1,
NUDCD3, ODF2L, OGT, ONECUT2, ORAI1, OSBPL11, OTUD7A, PABPN1, PAPPA, PARD6B, PARP1, PARVA, PCDH1, PGM3, PHAF1, PHOX2B, PIAS1, PICALM, PIK3CB, PIK3CD, PIK3R3, PITPNA, PKIA, PLA2G15, PLAG1,
PLEC, PLXNA1, POLH, POTEE, POTEG, POTEM, POU5F1B, POU6F1, PPARGC1B, PPIL6, PPL, PPP1R2, PRR13, PRXL2A, PSENEN, PTPMT1, PURB, PYURF, RAB11FIP5, RAB4A, RAB5B, RAD54L2, RALGAPA2, RASL11B, RBBP4,
RBFOX1, RETREG2, REXO1, RIMKLA, RIPPLY3, RNF150, RNF168, RNF19B, RNF24, RRAS2, RSBN1L, RSPRY1, RYBP, S100A2, SACK1B, SCN2B, SCRN2, SEC23IP, SEMA6D, SEPTIN8, SGK1, SH2D5, SH3GLB1, SHANK3, SHISA6,
SLC22A23, SLC25A16, SLC25A37, SLC38A2, SLC4A5, SMG1, SMG6, SMIM12, SMNDC1, SOCS2, SOCS7, SORT1, SOX6, SPAG9, SPATA2, SPHAR, SPOPL, SPTY2D1, SQSTM1, SRI, SRSF1, SSX2IP, STIM2, STK11, STRN,
SURF4, SYT13, SZT2, TAF1, TAFA1, TAL1, TASOR, TBC1D30, TCERG1, TCF4, TDRP, TENT5C, TGFBR2, TIMM50, TLCD2, TMEM154, TMEM26, TMEM65, TNK2, TNRC6A, TNRC6B, TRIM67, TRIP11, TSNARE1, TSPOAP1,
TWNK, UBE2G1, UBE2K, ULK2, USF3, USP9X, VCL, VDAC3, VPS13B, VPS4A, VSTM4, VTI1A, WDFY2, WDTC1, WWP1, XIAP, XKRX, YOD1, ZBTB20, ZBTB3, ZBTB38, ZBTB7C, ZFAND4, ZFP91, ZMAT3,
ZMIZ1, ZNF148, ZNF24, ZNF593, ZNF652, ZNF704, ZNF805, ZSCAN29
